Kinase: AURKC (aurora kinase C)
Species: Homo sapiens
Database: KEA3, ARCHS4.coexp library
Content: genes co-expressed with the kinase across public RNA-seq samples

Co-expressed genes (300):
ABCC6P1, ABCD1P5, ACCSL, ACTL8, ADAD1, ADCY10, AIM2, AIRE, AKAP3, ARGFX, ARMC2, ASCL1, ASS1P11, AURKA, BCL2L10, BECN2, BMP15, BOD1, BPY2, BPY2B, BPY2C, BRDT, BTG4, C1DP2, C1DP4,
CASP1P2, CATSPER1, CATSPER2, CATSPER2P1, CATSPER3, CATSPER4, CBX3P9, CCDC27, CCDC39, CCDC40, CCNB3, CCNE1, CDK7, CDY1, CDY10P, CDY1B, CDY22P, CDY2A, CDY2B, CFAP58, CFTRP1, CFTRP3, CNBD1, COBL, CSMD1,
CSPG4P3Y, CSPG4P4Y, CT55, CYP21A1P, CYP2C60P, DAZ4, DCDC2, DDX25, DEPDC7, DLGAP5, DMRT1, DMRTB1, DNAH1, DNAH11, DNAH5, DNAH7, DNAI1, DNAI7, DNMT1, DPPA2, DPPA3, DPPA3P2, DPPA5, DPRX, DPY19L2P1,
DUXA, DUXB, EBLN1, EIF4A3P1, EIF4E1B, EMX1, ESR2, FAM13A, FAM220A, FAM228A, FHL5, FIGLA, FKBPL, FOXR1, FTHL17, FUCA1P1, GALNT5, GDF9, GEMIN5, GNA14, GPR39, GTF2A1L, GUSB, GUSBP6, GUSBP8,
H1-1, H1-8, H2BW1, HDGFL1, HENMT1, HNRNPA1P8, HNRNPCL3, HPF1, HPRT1, HSD17B4, HSF2, HSF2BP, HSFY1, HSFY2, HSFY3P, HSPE1P27, IFIT1, IFIT1B, IGHEP1, IGSF1, IL17B, IL18R1, IL18RAP, IL1R2, IL1RAPL1,
IL1RAPL2, IL23A, IL36A, IQUB, IWS1, IZUMO1R, KHDC1L, KHDC1P1, KHDC3L, KLHL10, KPNA7, LEUTX, LHCGR, LRGUK, MAEL, MAGEA9B, MBD3L2, MBOAT1, MEI1, MKRN6P, MOS, MSRA, MYC, NAA11, NCAPD2P1,
NLRP11, NLRP13, NLRP4, NLRP5, NLRP9, NOX4, NOXRED1, OAZ3, OOEP, OOSP1, OOSP2, OR1E2, OR1N1, OR51A8P, OR8G3, OR8G5, OTX2, PABPN1L, PADI6, PAIP1, PARL, PCNA, PCP4L1, PDE8B, PHB1P10,
PIWIL1, PIWIL2, PIWIL3, PKD1L3, PLSCR2, PNLDC1, PPID, PRAMEF11, PRAMEF15, PRAMEF18, PRAMEF19, PRAMEF20, PRAMEF22, PRAMEF25, PRAMEF26, PRAMEF4, PRAMEF5, PRAMEF6, PRAMEF9, PRKACG, PROSER1, PRYP3, PRYP4, PTBP1, PTBP1P,
PTBP2, PTTG1, RADIL, RBM46, RBMXP1, RBMXP2, RBMXP4, REC114, RHOXF1, RIIAD1, RMDN2, RNF34, RPL23AP68, RPS4Y2, RRM2P2, RUNX1, RUNX3, RXFP2, SAXO1, SH2D4A, SHBG, SIRT4, SKOR1, SLC26A8, SLC38A8,
SLC6A21P, SLC6A5, SOHLH1, SOHLH2, SOX15, SPATA16, SPDYC, SPMIP9, SSU72L1, SSU72L3, SSU72L5, SUPT20HL2, SVOPL, SYT6, TACR3, TAF7L, TBL1Y, TBL1YP1, TBPL1, TCL1A, TECTA, TENT4A, TEX11, TGIF2LX, TGIF2LY,
TIMD4, TLE6, TLR10, TPRX1, TPRX2, TPRXL, TRAF6P1, TRIM60, TRIM61, TRIM77, TRIM77BP, TSSK4, TUBB7P, TUBB8, TUBB8B, TUBB8P10, TUBB8P11, TUBB8P4, TUBB8P6, TUBB8P7, TUBB8P8, TUBB8P9, TUBBP5, UBTFL9, UNC13C,
USP2, UTP14A, UTY, VCY, VCY1B, WEE2, XKRY, XKRYP7, YWHAZ, ZAR1, ZAR1L, ZC2HC1B, ZNF215, ZNF280A, ZNF679, ZNF723, ZNF735, ZNF840P, ZP1, ZP2, ZP3, ZP4, ZPBP, ZSCAN5B, ZSWIM3
